Organism: Homo sapiens
Source: MSigDB 2026.2.Hs, GO biological process

Members (35):
TSC22D3, PMAIP1, PSMB3, FADD, PPP2R1A, JAK3, ZC3H8, PSMB4, PSMA4, LGALS9, PSMB9, RIPK3, PSMB10, PSMA2, PSMA7, PSMB1, PSMB11, GPR15LG, PPP2CA, PSMA6, AKT1, FAS, PSMB8, SIVA1, SIT1,
FOXP3, PSMB2, AIM2, NCKAP1L, PSMA3, TNFSF14, LGALS2, PSMA5, PSMA1, FOXN1

Gene set: GOBP_T_CELL_HOMEOSTASIS
T cell homeostasis
Exact source: GO:0043029
